Set: SNU-475
Species: Homo sapiens
Database: Harmonizome dataset COSMIC Cell Line Gene Mutation Profiles
Set type: cell line
Association: gene-cell line associations by mutation of gene in cell line
Measurement: gene mutation by data aggregation

Genes (578):
ASGR2, SOX10, FAT3, WASH4P, ATP5F1EP2, GPR179, RBM43, LIG4, SERINC3, HASPIN, TNXB, GRIA4, ATP9B, KLHL30, ETFDH, ABLIM3, GOLGA2, PIBF1, TNFRSF9, ARMC7, GOLGA3, RPTOR, RANBP17, SLC6A3, PIEZO2,
COL24A1, PANK3, FBXW2, MDGA2, AKAP9, DMXL1, PTPN3, FYCO1, CARMIL1, ZC3H12B, SHANK2, DPH3P1, SSTR3, PSD4, MAP3K19, TRERF1, THBD, ZC3H18, HTR1D, TMOD1, AMPD1, CTNNA2, CCAR2, SBNO1, CDKN2C,
PTPN4, CCDC191, TBX20, SANBR, KLHL3, ZNF423, RIOK1, TAS2R16, OR9Q1, RTL3, CADPS2, PSORS1C2, RELN, UBAP2L, ZNF765, CYLD, FLT3, ACTL7A, PCSK7, MAN2A2, ABCA3, PGLYRP3, XIRP2, TBX1, DNAH8,
ACOXL, FAM120B, ZNF710, SPHK2, SHROOM1, EPPK1, SETD3, SON, LARP4B, CHD1L, IZUMO4, USP24, KDM5B, ASPH, ZNF660, ABCG8, EFEMP1, ZNF524, MAPK15, ZNF324, MSLN, MRPS30, SLC2A10, GRB7, CLEC2A,
P2RY1, PARP6, PSG4, SGPL1, PKHD1L1, FAT1, TCEANC2, KMT2E, GPR176, NLRP7, RAB13, KDM4E, TUBB, RIN1, CDCA7L, HSD3B2, ARHGEF40, ROBO4, DOCK2, CDC23, PTPN14, FMN1, VWA8, GBA1LP, PXDN,
RNF186, DUOXA1, DGAT1, SLK, PRNP, LRRC14, LMX1B, DNAH14, NXPE3, CTNNAL1, TRIM13, HERC4, LYG2, ESAM, PGR, CCDC154, STXBP4, AXL, MCCC2, ZNF451, NOC2L, UBR5, CCNF, OBSCN, PTPRA,
HERC2, NLRP10, ANO7, KDM3A, CDH23, PLCD4, SMAD6, RAPGEF6, TP53, ABCC12, BCOR, ST6GALNAC3, FMN2, TIPARP, ZSCAN10, LRRIQ4, ZSCAN21, CCDC18, SORBS3, MYBPHL, CACNA1C, VGLL4, CD58, KCNQ1, MAP3K21,
ERN2, SLC12A4, STUB1, QRFPR, SLC37A3, AKNA, CARMIL3, EMILIN2, EFL1, ACVR2A, NUDT15, SLC2A12, LHX6, RINT1, HERC1, OGDH, FILIP1, FREM1, SLC25A35, BMP3, PCDHA1, TET1, COL6A3, FRG2C, H1-6,
ZSCAN31, NFATC3, ADGRF4, HYDIN, NPHS1, UBQLN1, UNC5D, VWA5B1, MITF, RAB4A, KRTAP1-3, FCRL4, DOT1L, MUC4, ACSS2, LMOD1, FAM47C, CUL9, PEX5, PROM2, TCHH, ACAD8, SPTAN1, USP8, MRC2,
PDCD11, UGT8, L3MBTL1, PKNOX2, SMOC1, TRPM4, NLRP8, SIK1, KANSL3, GALNT1, SPNS3, TM9SF2, SELP, GAS7, GRHL1, ACSL6, KANK3, GREB1, PRPF40B, EVPL, ASPHD1, MTUS2, CNOT1, MEGF8, TTN,
AKR1C4, ZNF107, ABCG5, HUWE1, OR6K6, TRPM5, AMOTL1, ARHGEF26, ASXL1, ERI2, PRUNE2, DEPDC4, ARMC3, DMBT1, PIGR, HLA-C, FAM234A, EP400, DNM3, TTLL3, ZSCAN18, VPS52, RFX6, NAA11, VMP1,
ALG10, ZNF208, NUP58, ACACB, FLG, ITGBL1, COL7A1, FREM2, TMEM87A, XIRP1, DGKZ, ZBTB49, KIF20B, HCLS1, RASSF6, MCTP2, COBLL1, AGL, AAAS, GMPPA, EPX, FHAD1, CCDC157, INSRR, FZD10,
GLT8D2, WLS, INTS2, MATN4, IPMK, AGER, SCN10A, CDH1, VIRMA, XRN1, SPDYE6, PABPN1L, IQGAP1, MYO10, OR52B6, NLRP13, NEFL, SHANK1, SGO2, RASGRP1, IGFBP1, RBMXL2, JMJD1C, NELFB, KDM4C,
MTMR12, PKD1L2, IFNA7, ZNF318, SKOR1, KLHL34, KLF11, PCNT, GH1, SIGLEC12, SF1, ZIC1, NBN, BDP1, SIGLEC10, DMXL2, DGAT2, SRGAP3, COL11A2, ADCK1, SEZ6L, RBM14, SEMA5B, TNFSF9, DOCK4,
FBXL20, ZNF425, NEU3, SLC22A16, MAP3K4, SLC13A3, PRKACG, PLXNA3, UTRN, HAUS1, SCN1B, RNF220, MVK, RNF128, RP1, MXI1, MYRIP, ZNF407, UROD, HTT, USH1G, TST, ANKFY1, PCDH11Y, DCTN1,
VAV3, GCN1, FCGRT, SPTBN1, TTYH1, NMT2, FOXN1, BAHCC1, LAMB4, ZNF641, ZWINT, HEATR3, MTBP, PCDHB7, TRABD, AJAP1, COMMD9, ANK3, TCHHL1, CACNA1G, CIC, RNF17, FAABTP, KMT2C, PHYKPL,
NELL2, MUC16, COL5A2, EGLN1, KRTAP19-7, NOTCH4, PRDM15, ZNF536, KEAP1, KLHL13, EPHX1, ADARB2, IDH3A, ETAA1, ZNF497, STK40, ZNF669, NUBPL, CFAP65, NXN, ADAM10, FGD2, GSTO1, ROBO2, NBAS,
TPCN2, LAIR1, HNRNPD, PFKM, LAMP1, KLHDC1, TRPM7, RBM15B, ARFGEF2, QRICH2, ANKRD28, SLC75A1, TSPOAP1, CENPT, VCX3A, UMODL1, LRCH1, MYO15A, SLC39A6, THBS2, OSBPL5, CAPN11, IGSF3, ADGRV1, CSHL1,
DBF4B, SEL1L2, PSMA4, OR52A1, ARHGEF15, HLA-DQB1, SYT3, SYNGAP1, SVOPL, SH2B2, NDST3, PEG3, DAAM1, ZNF280A, KRTAP9-4, DHX34, CPAMD8, RPRD2, ZIM2, DNAH6, DHRS7C, OR51I1, GNAI1, POTEF, WNK2,
KIF6, PI16, ATAD3A, ZMYND8, SEMG2, MYO3B, LRP2, LRRC36, HECW2, USH2A, CT47B1, MAP1B, GOSR2, ZNF474, MKRN3, CCDC121, STAC2, ZNF611, CRYBG1, IKZF1, PIGA, ATP7B, AKAP13, EPB42, RBM11,
TYW1, PADI3, WDFY4, PTGFR, ACSM3, PMEL, IP6K2, IL6ST, MAP2, ANKRD36C, NEB, LANCL2, RYR2, G3BP1, TMEM184C, BROX, MOGAT1, GRM1, CHRNB1, RAP2A, ZP4, USP49, SLC14A2, CENPE, DENND2C,
OR1L1, ANKRD30A, LAMA1, NEU4, BRWD3, PLEKHH2, PHF19, FGD5, H2AC4, VWF, PGBD5, COQ7, CD44, PRRC2A, NF1, DAPK1, DDR1, RTCA, AAMP, TUBB4B, TIAM2, USP38, ZNF548, OR5I1, DLK1,
ENPP3, DEFB121, ANK1, ITGAX, MBD5, POM121C, CDC25B, TYW3, GIGYF2, GLI3, SLC24A3, GZMH, SMYD4, KPNA7, OR51G1, OR10P1, EAPP, GPAA1, VPS13C, CPB2, OAS3, NTN4, ASXL3, MGAT5, ZCCHC8,
KCMF1, OTOA, TDP1
